# FURIN INHIBITOR PEPTIDE

Organism: Homo sapiens
Source: DGIdb

Targets (5):
- FURIN (furin, paired basic amino acid cleaving enzyme): inhibitor; GuideToPharmacology
- PCSK4 (proprotein convertase subtilisin/kexin type 4): inhibitor; GuideToPharmacology
- PCSK5 (proprotein convertase subtilisin/kexin type 5): inhibitor; GuideToPharmacology
- PCSK6 (proprotein convertase subtilisin/kexin type 6): inhibitor; GuideToPharmacology
- PCSK7 (proprotein convertase subtilisin/kexin type 7): inhibitor; GuideToPharmacology
